Organism: Mus musculus
Source: Enrichr library CellMarker 2024
Set type: marker genes of a cell type
Resource: http://bio-bigdata.hrbmu.edu.cn/CellMarker/

Genes (14):
Apbb1ip, Bcl3, C3ar1, C4b, Ccl3, Ccl4, Ccl8, Clec7a, Cst7, Cybb, Lgals3, Mmp12, Spp1, Tnfaip2

Gene list: Microglial Cell Cortex Mouse
